# abnormal mandibular nerve branching

Organism: Mus musculus
Source: Mouse Genome Informatics, Mammalian Phenotype annotations of single-gene genotypes

malformed or misprojected axons of the mandibular nerve

Genes whose perturbation gives this phenotype (4):
- Dlx2 (distal-less homeobox 2): Dlx2<tm1Jlr>/Dlx2<tm1Jlr> PMID:7590232
- Ednra (endothelin receptor type A): Ednra<tm1Ywa>/Ednra<tm1Ywa> PMID:9449664
- Nrg1 (neuregulin 1): Nrg1<tm1Leth>/Nrg1<tm1Leth> PMID:8643489; Nrg1<tm1Zhou>/Nrg1<tm1Zhou> PMID:9789034
- Tbx1 (T-box 1): Tbx1<tm1Bld>/Tbx1<tm1Bld> PMID:11971873

Identifier: MP:0001068
Synonyms: abnormal branching of mandibular nerve
Parent terms: is a abnormal mandibular nerve morphology
